pyruvate import into mitochondria
Canis lupus familiaris, Gene Ontology annotations

The process in which pyruvate is transported from the cytosol into the mitochondrial matrix.

Identifier: GO:0006850
Parent terms: is a import into the mitochondrion; is a pyruvate transmembrane transport
Aspect: biological process
Evidence codes: IEA electronic annotation

Genes annotated directly (2):
- MPC1 (mitochondrial pyruvate carrier 1): involved in, IEA
- MPC2 (mitochondrial pyruvate carrier 2): involved in, IEA
